colorectal neoplasms;
Homo sapiens, Harmonizome dataset GAD Gene-Disease Associations

uncontrolled cell growth (neoplasia) occurring in the colon, rectum or vermiform appendix. (Experimental Factor Ontology, EFO_0004142)

Set type: disease
Association: gene-disease associations curated from genetic association studies
Measurement: genetic association by data aggregation from genome-wide association and other genetic association studies

Genes (7):
CDC40, PARP1, TDP1, NOD2, XRCC1, NFKB1, CDC45
